bab2 (bric a brac 2)
Drosophila melanogaster, TFLink, small- and large-scale evidence

Targets (40):
Asator, CG13016, CG13018, CG13390, CG13390-RA, CG13896, CG1674, CG17294, CG18549, CG3009, CG34126, CG34126-RB, CG5611, CG7737, CG8892, CG9147, CG9399, CIA30, Ciao1, cu, Eno, Ent2, Fbw5, Fkbp14, GstE13,
gw, HPS1, Kap-alpha3, mRpL23, Mtl, RpS3A, Rrp40, Rtnl1, Rtnl1-RD, Son, Tina-1, Trl, Trmt6, Trp1, Trp1-RB
